# NCOA6

Organism: Homo sapiens
Source: miEAA, NPInter precursor

microRNAs (2):
hsa-mir-29c hsa-mir-98
